# regulation of megakaryocyte differentiation

Organism: Canis lupus familiaris
Source: Gene Ontology annotations
Aspect: biological process
Evidence codes: IEA electronic annotation

Any process that modulates the frequency, rate or extent of megakaryocyte differentiation.

Genes annotated directly (3):
- CNOT4 (CCR4-NOT transcription complex subunit 4): involved in, IEA
- PRMT1 (protein arginine methyltransferase 1): involved in, IEA
- RBM15 (RNA binding motif protein 15): involved in, IEA

Further genes annotated to more specific terms (6):
- HMGB2 (high mobility group box 2)
- KDM1A (lysine demethylase 1A)
- MTURN (maturin, neural progenitor differentiation regulator homolog)
- PITHD1 (PITH domain containing 1)
- RCOR1 (REST corepressor 1)
- THPO (thrombopoietin)

Identifier: GO:0045652
Parent terms: is a regulation of myeloid cell differentiation
Regulates: regulates megakaryocyte differentiation
Child terms with annotated genes: negative regulation of megakaryocyte differentiation (1); positive regulation of megakaryocyte differentiation (6)
